Organism: Arabidopsis thaliana
Source: Gene Ontology annotations
Aspect: molecular function
Evidence codes: IEA electronic annotation

Genes annotated directly: enables, IEA (8):
- GLDH (L-galactono-1,4-lactone dehydrogenase)
- GulLO5
- GulLO6
- GulLO1
- GulLO4
- GulLO2
- GulLO3
- GulLO7 (FAD-dependent oxidoreductase family protein)

GO term: D-arabinono-1,4-lactone oxidase activity
Catalysis of the reaction: D-arabinono-1,4-lactone + O2 = dehydro-D-arabinono-1,4-lactone + H2O2 + H+.
Identifier: GO:0003885
Parent terms: is a oxidoreductase activity, acting on the CH-OH group of donors, oxygen as acceptor
